Phenotype: Gowers sign
Species: Homo sapiens
Database: Human Phenotype Ontology gene annotations
Description: A phenomenon whereby patients are not able to stand up without the use of the hands owing to weakness of the proximal muscles of the lower limbs.
Identifier: HP:0003391
Synonyms: Gower sign; Positive Gower sign; Positive Gowers sign
Parent terms: is a Proximal muscle weakness

Genes with this phenotype in their diseases (83):
- COQ7 (coenzyme Q7, hydroxylase): autosomal recessive distal hereditary motor neuronopathy 9 (OMIM:620402, 2/3)
- DOK7 (docking protein 7): congenital myasthenic syndrome 10 (OMIM:254300)
- SGCG (sarcoglycan gamma): Gamma-sarcoglycan-related limb-girdle muscular dystrophy R5 (ORPHA:353, occasional); autosomal recessive limb-girdle muscular dystrophy type 2C (OMIM:253700)
- SPTLC1 (serine palmitoyltransferase long chain base subunit 1): amyotrophic lateral sclerosis 27, juvenile (OMIM:620285, 2/3)
- MYPN (myopalladin): MYPN-related myopathy (OMIM:617336, 1/4); Cap myopathy (ORPHA:171881, occasional)
- TRPV4 (transient receptor potential cation channel subfamily V member 4): scapuloperoneal spinal muscular atrophy, autosomal dominant (OMIM:181405)
- SNUPN (snurportin 1): muscular dystrophy, limb-girdle, autosomal recessive 29 (OMIM:620793, 4/5)
- LMNA (lamin A/C): Emery-Dreifuss muscular dystrophy 2, autosomal dominant (OMIM:181350, 3/3)
- CHRNA1 (cholinergic receptor nicotinic alpha 1 subunit): myasthenic syndrome, congenital, 1B, fast-channel (OMIM:608930)
- BIN1 (bridging integrator 1): Autosomal recessive centronuclear myopathy (ORPHA:169186, frequent); myopathy, centronuclear, 2 (OMIM:255200)
- CAV3 (caveolin 3): rippling muscle disease 2 (OMIM:606072, 4/4)
- PHKG1 (phosphorylase kinase catalytic subunit gamma 1): Glycogen storage disease due to muscle phosphorylase kinase deficiency (ORPHA:715, occasional)
- DNAJB6 (DnaJ heat shock protein family (Hsp40) member B6): autosomal dominant limb-girdle muscular dystrophy type 1D (DNAJB6) (OMIM:603511, 2/9)
- NEFL (neurofilament light chain): Charcot-Marie-Tooth disease dominant intermediate G (OMIM:617882, very rare)
- POMT1 (protein O-mannosyltransferase 1): POMT1-related limb-girdle muscular dystrophy R11 (ORPHA:86812, frequent)
- ACBD5 (acyl-CoA binding domain containing 5): retinal dystrophy with leukodystrophy (OMIM:618863, 1/1)
- PNPLA8 (patatin like domain 8, phospholipase A2): mitochondrial myopathy-lactic acidosis-deafness syndrome (OMIM:251950, 1/1)
- DPM3 (dolichyl-phosphate mannosyltransferase subunit 3, regulatory): DPM3-congenital disorder of glycosylation (OMIM:612937, 1/1)
- ITPR1 (inositol 1,4,5-trisphosphate receptor type 1): spinocerebellar ataxia type 29 (OMIM:117360, 1/1)
- SCN4A (sodium voltage-gated channel alpha subunit 4): congenital myopathy 22A, classic (OMIM:620351, 2/5); congenital myopathy 22B (OMIM:620369, 2/10)
- SELENON (selenoprotein N): Rigid spine syndrome (ORPHA:97244, occasional)
- ALG14 (ALG14 UDP-N-acetylglucosaminyltransferase subunit): Congenital myasthenic syndrome with glycosylation defect (ORPHA:353327, occasional)
- TAFAZZIN (tafazzin, phospholipid-lysophospholipid transacylase): Barth syndrome (OMIM:302060, 1/5)
- SPEG (striated muscle enriched protein kinase): Autosomal recessive centronuclear myopathy (ORPHA:169186, frequent)
- COL6A1 (collagen type VI alpha 1 chain): Bethlem muscular dystrophy (ORPHA:610, occasional)
- PLEC (plectin): Plectin-related limb-girdle muscular dystrophy R17 (ORPHA:254361, frequent); autosomal recessive limb-girdle muscular dystrophy type 2Q (OMIM:613723)
- MSTO1 (misato mitochondrial distribution and morphology regulator 1): Mitochondrial myopathy-cerebellar ataxia-pigmentary retinopathy syndrome (ORPHA:502423, frequent)
- ALG2 (ALG2 alpha-1,3/1,6-mannosyltransferase): Congenital myasthenic syndrome with glycosylation defect (ORPHA:353327, occasional); congenital myasthenic syndrome 14 (OMIM:616228, 1/5)
- DAG1 (dystroglycan 1): autosomal recessive limb-girdle muscular dystrophy type 2P (OMIM:613818); Alpha-dystroglycan-related limb-girdle muscular dystrophy R16 (ORPHA:280333, occasional)
- SYNE1 (spectrin repeat containing nuclear envelope protein 1): Autosomal recessive myogenic arthrogryposis multiplex congenita (ORPHA:319332, occasional); arthrogryposis multiplex congenita 3, myogenic type (OMIM:618484)
- ATP6V1E1 (ATPase H+ transporting V1 subunit E1): autosomal recessive cutis laxa type 2C (OMIM:617402, 1/2)
- HACD1 (3-hydroxyacyl-CoA dehydratase 1): congenital myopathy 11 (OMIM:619967, 5/5)
- CFL2 (cofilin 2): nemaline myopathy 7 (OMIM:610687, 2/2)
- POMK (protein O-mannose kinase): muscular dystrophy-dystroglycanopathy type C12 (OMIM:616094, 1/2)
- ASAH1 (N-acylsphingosine amidohydrolase 1): spinal muscular atrophy-progressive myoclonic epilepsy syndrome (OMIM:159950)
- FILIP1 (filamin A interacting protein 1): neuromuscular disorder, congenital, with dysmorphic facies (OMIM:620775, 1/1)
- TNNT1 (troponin T1, slow skeletal type): nemaline myopathy 5C, autosomal dominant (OMIM:620389, 3/9); nemaline myopathy 5B, autosomal recessive, childhood-onset (OMIM:620386, 2/4)
- POMGNT1 (protein O-linked mannose N-acetylglucosaminyltransferase 1 (beta 1,2-)): autosomal recessive limb-girdle muscular dystrophy type 2O (OMIM:613157, 1/1)
- MICU1 (mitochondrial calcium uptake 1): proximal myopathy with extrapyramidal signs (OMIM:615673, 1/13)
- ITGA7 (integrin subunit alpha 7): congenital muscular dystrophy due to integrin alpha-7 deficiency (OMIM:613204, 1/3)
- SGCD (sarcoglycan delta): autosomal recessive limb-girdle muscular dystrophy type 2F (OMIM:601287)
- TTN (titin): Autosomal recessive centronuclear myopathy (ORPHA:169186, frequent)
- PHKA1 (phosphorylase kinase regulatory subunit alpha 1): Glycogen storage disease due to muscle phosphorylase kinase deficiency (ORPHA:715, occasional)
- RYR1 (ryanodine receptor 1): Autosomal recessive centronuclear myopathy (ORPHA:169186, frequent)
- GATM (glycine amidinotransferase): AGAT deficiency (OMIM:612718, occasional)
- SGCB (sarcoglycan beta): Beta-sarcoglycan-related limb-girdle muscular dystrophy R4 (ORPHA:119, frequent)
- COL6A3 (collagen type VI alpha 3 chain): Bethlem muscular dystrophy (ORPHA:610, occasional)
- INPP5K (inositol polyphosphate-5-phosphatase K): muscular dystrophy, congenital, with cataracts and impaired intellectual development (OMIM:617404)
- CHKB (choline kinase beta): megaconial type congenital muscular dystrophy (OMIM:602541)
- VAPB (VAMP associated protein B and C): Autosomal dominant adult-onset proximal spinal muscular atrophy (ORPHA:209335, frequent)
- FDX2 (ferredoxin 2): mitochondrial myopathy, episodic, with optic atrophy and reversible leukoencephalopathy (OMIM:251900, 1/1)
- LAMA2 (laminin subunit alpha 2): muscular dystrophy, limb-girdle, autosomal recessive 23 (OMIM:618138, 6/6)
- DMD (dystrophin): Duchenne muscular dystrophy (OMIM:310200)
- TRAPPC11 (trafficking protein particle complex subunit 11): autosomal recessive limb-girdle muscular dystrophy type R18 (OMIM:615356)
- CHRNE (cholinergic receptor nicotinic epsilon subunit): congenital myasthenic syndrome 4C (OMIM:608931)
- PYROXD1 (pyridine nucleotide-disulphide oxidoreductase domain 1): myofibrillar myopathy 8 (OMIM:617258, 4/9)
- SGCA (sarcoglycan alpha): Alpha-sarcoglycan-related limb-girdle muscular dystrophy R3 (ORPHA:62, frequent); autosomal recessive limb-girdle muscular dystrophy type 2D (OMIM:608099, 1/1)
- BICD2 (BICD cargo adaptor 2): BICD2-related autosomal dominant childhood-onset proximal spinal muscular atrophy (ORPHA:363454, frequent); autosomal dominant childhood-onset proximal spinal muscular atrophy with contractures (OMIM:615290)
- COL12A1 (collagen type XII alpha 1 chain): Bethlem muscular dystrophy (ORPHA:610, occasional)
- TPM3 (tropomyosin 3): Cap myopathy (ORPHA:171881, occasional)
- TK2 (thymidine kinase 2): mitochondrial DNA depletion syndrome, myopathic form (OMIM:609560)
- RAPSN (receptor associated protein of the synapse): congenital myasthenic syndrome 11 (OMIM:616326, 2/4)
- FKTN (fukutin): dilated cardiomyopathy 1X (OMIM:611615, 3/6); autosomal recessive limb-girdle muscular dystrophy type 2M (OMIM:611588)
- TRIM32 (tripartite motif containing 32): autosomal recessive limb-girdle muscular dystrophy type 2H (OMIM:254110)
- MUSK (muscle associated receptor tyrosine kinase): congenital myasthenic syndrome 4C (OMIM:608931); congenital myasthenic syndrome 9 (OMIM:616325, 5/6)
- GMPPB (GDP-mannose pyrophosphorylase B): Congenital myasthenic syndrome with glycosylation defect (ORPHA:353327, occasional)
- DNA2 (DNA replication helicase/nuclease 2): mitochondrial DNA deletion syndrome with progressive myopathy (OMIM:615156, 2/4); DNA2-related mitochondrial DNA deletion syndrome (ORPHA:352470, frequent)
- GFPT1 (glutamine--fructose-6-phosphate transaminase 1): congenital myasthenic syndrome 4C (OMIM:608931); congenital myasthenic syndrome 12 (OMIM:610542); Congenital myasthenic syndrome with glycosylation defect (ORPHA:353327, occasional)
- CAPRIN1 (cell cycle associated protein 1): neurodegeneration, childhood-onset, with cerebellar ataxia and cognitive decline (OMIM:620636, 1/2)
- PUS1 (pseudouridine synthase 1): myopathy, lactic acidosis, and sideroblastic anemia 1 (OMIM:600462, 1/2)
- UNC45B (unc-45 myosin chaperone B): myofibrillar myopathy 11 (OMIM:619178, 1/1)
- ORAI1 (ORAI calcium release-activated calcium modulator 1): combined immunodeficiency due to ORAI1 deficiency (OMIM:612782)
- COL6A2 (collagen type VI alpha 2 chain): Bethlem muscular dystrophy (ORPHA:610, occasional)
- STAC3 (SH3 and cysteine rich domain 3): Bailey-Bloch congenital myopathy (OMIM:255995, 2/2)
- VMA21 (vacuolar ATPase assembly factor VMA21): X-linked myopathy with excessive autophagy (OMIM:310440)
- PNPLA2 (patatin like domain 2, triacylglycerol lipase): neutral lipid storage myopathy (OMIM:610717); Neutral lipid storage disease with myopathy (ORPHA:98908, frequent)
- POMGNT2 (protein O-linked mannose N-acetylglucosaminyltransferase 2 (beta 1,4-)): muscular dystrophy-dystroglycanopathy type C8 (OMIM:618135, 1/3)
- JPH1 (junctophilin 1): congenital myopathy 25 (OMIM:620964, 1/1)
- DPAGT1 (dolichyl-phosphate N-acetylglucosaminephosphotransferase 1): Congenital myasthenic syndrome with glycosylation defect (ORPHA:353327, occasional)
- ACTA1 (actin alpha 1, skeletal muscle): Zebra body myopathy (ORPHA:97240, very frequent); Rigid spine syndrome (ORPHA:97244, occasional)
- RYR3 (ryanodine receptor 3): congenital myopathy 20 (OMIM:620310, 1/1)
- SECISBP2 (SECIS binding protein 2): Short stature-delayed bone age due to thyroid hormone metabolism deficiency (ORPHA:171706, occasional)
- TPM2 (tropomyosin 2): Cap myopathy (ORPHA:171881, occasional); congenital myopathy 23 (OMIM:609285)

Genes in whose patients this phenotype was looked for and not seen (1):
- RNU12 (RNA, U12 small nuclear): autosomal recessive spinocerebellar ataxia 33 (OMIM:620208, 0/6)
